# salivary gland development

Organism: Canis lupus familiaris
Source: Gene Ontology annotations
Aspect: biological process
Evidence codes: IEA electronic annotation

The process whose specific outcome is the progression of the salivary gland over time, from its formation to the mature structure. Salivary glands include any of the saliva-secreting exocrine glands of the oral cavity.

Genes annotated directly (1):
- FGF10 (fibroblast growth factor 10): involved in, IEA

Further genes annotated to more specific terms (3):
- TGFB1 (transforming growth factor beta 1)
- TGFB2 (transforming growth factor beta 2)
- TGFB3 (transforming growth factor beta 3)

Identifier: GO:0007431
Parent terms: is a gland development; part of exocrine system development
Child terms with annotated genes: salivary gland morphogenesis (3)
